# H3K4me1_IMR90 (part 1 of 2)

Organism: Homo sapiens
Source: Harmonizome dataset Roadmap Epigenomics Histone Modification Site Profiles
Set type: histone modification site profile
Association: gene-histone modification site profile associations by modification of histone near gene in cell or tissue
Measurement: histone DNA-binding by ChIP-seq

Genes (3600):
PODXL RBM5 DNAJC15 COL16A1 SCG5 ACTN2 QRFPR NKX6-2 EPHB6 FBXO42 MPZL3 DNAJC8 AGO1 RUNX3 DYDC1 MPP2 MICAL3 CIB4 MGAT4A TMEM121B GOLT1A FCRLA MFN2 RGS17 GRWD1
WSB1 MVK SPATA6L SMARCE1 SNED1 EFCAB6 RGMA CUL9 PSMB5 PLOD2 NUMBL DUSP4 DHODH TMEM204 HSPB2-C11orf52 COQ10A ATXN7L3 PKN1 FEZF2 TTC28 SOX30 WDR83 SLC37A2 PPP1R1C ZNF540
LEKR1 H2AC7 CEBPE ACCS MEI1 MT1JP CADM2 CELF1 TNS3 CHDH SLC45A4 TUBG2 DNAH12 LRRC10B BHLHA15 ADSS1 ZXDA MIR190A TMEM131L MECR AURKB DBX2 CHKB-CPT1B CTSK ACRBP
FILIP1L GGT7 LGALS9 DNAJC11 MAP2K4 DTNBP1 LCN2 MIR3150A LINC00486 C16orf46 TEX22 BTG4 BCAM CTSF CFAP73 ERCC6L ISM2 ZNF114 SNORD99 TGM2 CDC20B ADGB IFT70A STK38L ZFAND4
HYAL2 ABHD14A-ACY1 NPM2 DPP4 CEP135 F10 PLK2 MAPK1 PRKCZ GTSE1 LPAR5 CCDC144BP TEFM B4GALNT2 LCLAT1 ARMCX3 LRP8 MST1 CRYBA2 PPCS CRELD1 TMEM169 FOXQ1 CACNA1C ZDHHC17
P3H2 SPTLC3 TBKBP1 CIMAP3 KLHDC4 DHRS4L1 BRME1 CRACR2A CALCRL KIFC2 EN1 SLC25A33 DUSP18 SLC45A2 LRRC34 WNK2 FAAP100 LOC152225 ATP23 AHCY PRPF40B HMGB3P1 SPRYD3 RPL39L VSIG10
GSE1 ERCC6 NAA40 MPP1 MIR4651 ZNF331 ANK3 CEL PRM3 ANKRD50 PLCD4 TM9SF1 SLIT2 KLHL32 ASTN1 MMP24 PCDHGA4 PLEKHG5 FAM53A KCNK3 MIR4715 TMC4 MRPL20 RCAN3 SPDYC
GMPPB ZFP2 DOC2B LIN7A BEST1 PFKFB3 ADORA2A-AS1 CCDC138 GPBAR1 SARS1 HIVEP3 CD40 SYNC TTC33 SPTB GPR75 TACR1 VSTM2L THAP3 MINDY4 PM20D1 NIPAL2 ZNF497 SEC22B BRF2
HOXC9 RNF125 FAM149A MRPL58 C16orf96 SH3TC2 RAB24 TRAPPC9 RAB4A CELSR2 TRIM71 TRIM7 MIR3926-1 RNF145 COBLL1 TSGA10 TBXA2R MIR4658 CFTR RRP12 PSKH1 SNORA56 SMOC1 POLE2 RFX5
GALNT11 TMEM145 HDAC5 NDUFS2 P3H4 SFXN4 ACOX1 TMEM35B ENPP3 RAC3 PAK5 CBFB DHRS4L2 CDK20 MIR4727 RAVER2 LINC02872 MSLN IPO9 ZNF287 RRAS2 H2BC8 CFAP276 GIT1 TTLL1
OXA1L CILP2 PLAC8 BTG3 PDZD7 TTC9 RAET1L TBC1D10C BAG2 STYXL2 PTPRZ1 MAP6D1 LINC00161 LINC00597 TDRP PLCL1 MT1F IKZF4 FGF22 SOD3 AIG1 CSE1L CHAD ZDHHC4 CEP89
TMEM244 BAMBI NEUROD1 MIR1180 SEPTIN5 NDUFA12 BTC KCTD12 MIDN LTO1 ARG2 SNORD88A SDSL TMEM216 URB1-DT ACOT12 CHRNB4 PLEKHD1 CA9 ABHD2 MIR301A PRR14 GPR157 RGS18 KIDINS220
P2RY1 ATP1A1-AS1 ADO HDAC3 SYT17 MGC72080 SMIM12 S100A1 ASIC4 PAPSS2 HAAO SLC45A3 RBMXL1 MIR4687 ETV7 CEMIP2 KLC3 FAHD2A KISS1 DVL2 LPCAT4 DCTPP1 BHMT2 HMCES C5orf24
DOK5 TRPV3 MIR4779 RUNX2 MBLAC1 ADAM11 B4GALNT3 ZNF385D ROBO4 DPY19L2P4 MFSD6 PBX4 TTC23L PHKG1 ATP8A2 SLC12A6 MIR1207 GRHL3 CXorf38 MIR4256 SEC11C EN2 TWIST1 SETD1A RAD51AP2
BSN UCP2 MIR3664 ZNF833P CLSTN2 C2CD4C ZNF252P LOC730102 LOC100133286 RRP15 ADRA2A TXNDC2 ABHD1 NTRK1 RAMP1 WBP2NL TAF4B KAT5 ZNF470 SEMA3B SPART AKTIP LY6S-AS1 GPAT3 ANKRD45
PTPRS CITED1 OSBPL7 PODXL2 CA14 ZNF69 LRRC36 IRAK1 MMP25 COL11A1 KLHL40 CHN1 RAB27A CHRNA1 RPRD1B OTX1 LOC100287036 ADGRD2 MIR3658 MGC15885 MIR4309 CHST13 ECM2 CD47 MADCAM1
HNRNPF TXNDC11 MARK1 ATP13A2 RELN ZNF660 MMP10 SNORD16 CD55 SNORD38B HES2 EPHA4 RASL10B MIR4439 GALNT6 ONECUT1 AGT CCDC185 TMEM179B GSPT1 NEIL3 UBXN6 DNAJB1 OLMALINC TBX20
HPSE SFMBT2 ZNF580 TDRD10 LOC100131496 ZNF761 KCNA1 CAV3 FOXA1 ATP8B3 SPACA6 HPS6 GPR3 SH3RF2 PHAF1 CXCL12 ZNF473CR ULBP3 PLD1 TTLL13 LOC151484 RSPH14 CFAP161 FOXK1 PDHB
TMEM9 DHDH PYROXD2 GLI3 SPAG6 TBX6 KIRREL3 PLS1 LY75 POU4F2 LOC644838 C2orf15 NDUFV3 TMED4 ZNF70 SLITRK6 SPINK4 FAM163A CPLANE1 ARHGAP42 NAT9 RAB6B UHMK1 FN3K KLC2
FANCL FBXO43 RNF7 RNF141 NRAD1 FAM217B UBE2D2 LOC729970 MAN1C1 SYT16 SNORA80B NDE1 MATK HERC4 FAM151B RPS20 CDCA5 SH2D3A RASSF4 USP10 RAD9B CLTA UBE2E3 ME1 PIWIL2
ZNF667 HMGN1 ADAM23 S100A13 SYPL2 IL18 CR2 NUDT16 ZSCAN16 ACP3 BATF3 SLC13A3 MTCL1 CAMTA2 TMEM223 ARCN1 H2AC14 LACTB2 ZC2HC1C FHL2 ZNF542P SLC38A11 PIP4P2 UFSP1 KL
CRBN AMOTL1 TAPBPL KCNJ9 CERS2 BBLN GARIN5A LOC646268 AGK SFRP1 PRR7 MYBPHL ARPIN HACL2 ECT2L MYZAP PARP16 TYMS SERHL2 NABP2 DIRAS3 TRPC5 TXN H3C4 NXPH4
SHISA3 LRRC32 PTPRQ SV2B POLR2F MIR3665 ADA ZNF815P KRT4 GDPD3 NOTO SRGAP3 DEF6 LIPG PA2G4P4 TGIF2-RAB5IF ARK2C IFI16 UNC5A ARMC3 GPR151 TMEM272 PSORS1C2 MRPL43 ZNF132
GLI2 SNTB1 SLC35B3 KCTD8 PEX11A OAF C15orf61 BOLA3 IFI27L2 LOC100132891 GGCT C1orf53 PLIN4 CASTOR1 LIN28A TOM1L1 PPFIBP2 RPS6KA4 TRIM6-TRIM34 ACP7 ATL1 MAN2C1 TXK MEIOC C22orf39
BAIAP3 SCP2 YPEL2 MAPK1IP1L MIR487B RGS7BP MIR153-1 SIRAL2 TMCC2 DYNLT4 BSN-DT DRD1 LOC400548 APH1A MELTF EGLN3 KCND1 IFNLR1 PHETA2 SOX21 C15orf40 DHX40 GFUS CLGN MAP7D2
SETMAR REM1 CAVIN3 MDFI SCN3B ZNF890P FAM193A MIR3154 CLEC12B TUBGCP5 STON1-GTF2A1L SERAC1 NEBL CFAP300 H3C11 C1orf21 INGX ACVR1C IL13RA1 IQSEC3 LOC100505478 F2R MTMR9 SMIM43 RGN
AMZ2P1 ZBED11 GALNT3 SLCO2A1 TSPAN15 ANKRD31 ABTB2 TLCD4-RWDD3 DDX28 GFOD2 SMARCD3 SCARF2 STRN4 MUSK ANGPT4 ARNT2 RNF13 AGPS PRKCSH MIR618 SPESP1 GRIN2C EMC4 HNRNPL PLXDC1
PDS5A BMPER C9orf50 CMAHP IFITM1 SORD CLN6 CIB2 FAM111B NINL CFAP69 NHLRC1 SLC14A2 LEPROTL1 PDX1 ATP5MC2 APOE TMPRSS7 CDR2L MAP4K5 TUBA8 AKT3 CPD NPL EPS8
PGM3 GJA3 TEN1-CDK3 TMEM62 ACSS3 CMPK2 DCXR CIART NOAZFP GANAB KLRG2 MTNR1B VCF2 TOP1MT MIR18A HBD SHMT1 TMEM266 APOBEC3G CHPF POU2AF1 GLB1L2 GMPR2 MAST4 LOC283856
KMT2A GNE CASP10 NPR2 TFAP2E SMPD1 MIR4776-2 CDKN1A SIRT5 MGLL PGGT1B HS1BP3 LDHD FER1L4 MUSTN1 PTPN3 TTC27 SLC9A8 ACP6 MAN2B2 SACK1F ARHGEF3 PDCD7 GGN PTGDS
MRPL48 VGLL2 CRPPA OSBP2 GAB3 CALCB ITGAE IL10RA SERPINA3 ATIC NPAS3 LIN9 CACNA1G EXOC7 MIR596 MIR1304 LSS ST8SIA6 ROGDI LOC100507501 MARS1 LOC100506895 MARCHF9 TMEM143 PDE4DIP
MT1M KLHL26 SYT12 LOC253573 PCGF5 FOXG1 UBE2O SPATA24 NAXD MRTFB DLX4 RNF144B TMEM214 ALDH5A1 DPYS SLC35D3 AGTR1 HMGCS2 APC2 ERCC3 JHY COQ8A KIF26B ZNF358 FAM218A
IGF1 KCNK12 CPLX3 SYT7 LPAR2 CCDC13 INMT-MINDY4 LHPP CORO1A IL12A ZBTB38 MAPK6 TRIM34 PRPF6 JPH2 PRKCH PROZ NOLC1 ABCB4 BLVRB KCNH3 SRSF4 SYDE1 P2RX6 NMI
MAL LOC154872 NAE1 MIR34B ZFAT ASB13 TESK1 ZNF774 FBXO47 UBE2L3 SLC38A12 TKT RPLP0P2 LPIN3 NECAB1 TAF6L SCARB1 ZNF214 PPL BAALC COG5 INPP5J PLEKHB2 ARHGEF28 NMU
TPSG1 SLC41A3 DCDC2B SERHL MPC1 NAPRT JCAD GAA PTGER3 TMEM52 IGF2-AS CRTAC1 CPA2 TEX14 ECI1 ZNF141 HOXD8 MIR19A UBE4A MTREX EBPL LOC148709 CCL13 H2AC16 CAMK4
ZNF554 MIR3148 RNF212 HAND2-AS1 ABCG2 INSYN2A EIF3K HSPBP1 PLCB2 FBXO17 ARHGEF37 S1PR5 LMNTD2 RAPGEF4 MCCC2 CHRD MYO1F ARAP1 SNORD59A LAMA5 FAM219B PHF24 MCOLN3 LOC644554 VIT
KCTD15 PIAS1 RPAP1 SMCO4 AKR1A1 MIR4707 ACY1 SLC1A1 KYAT3 MIR199B ESM1 ELMOD1 DLL3 HS3ST1 FIS1 SMIM10 SH3GL2 BSG PDE4C LOC728743 RASL11A ERGIC3 MSRB3 BDP1 POLR1E
FAM138B TNFSF13B HHAT RLBP1 PKHD1L1 PTGDR N4BP3 BRMS1 SEM1 INAVA ZNF644 POPDC3 SPMIP4 SMPDL3B RHPN1-AS1 PDE3A PALD1 PYCR1 UPK3B CILP PATJ EGF DYNLRB2 HBS1L NUP133
ZNF48 MIR718 ZNF354C ALDH1A2 NFATC2 BCL2L10 NEURL4 PITPNM2 ZNF747 TMEM54 HTATIP2 PACSIN3 LINC00652 KIF2A SH3PXD2B AHCYL1 EIF5A2 LACTB P4HTM MIR4767 ADAMTS4 PNPLA2 GLTP SACK1B GRIN1
ABHD5 ALDH3A2 CREG2 ZBTB47 NKX2-1 ZFP62 PEPD BOLL POLI KCTD20 CNTD1 MED6 CHD5 SUCLA2 CPNE7 TSC22D3 H2BC14 DSCC1 EPHA3 ENKD1 MLLT11 TSHR ATP5MF-PTCD1 KIAA0513 SDC4
IL17D CPLANE2 IQSEC1 HHIPL1 CTAGE1 CKMT2 MAP3K21 SNORD68 GASK1B CASQ1 TMEM150C SEMA4B AK3 CNNM2 STARD9 SEMA6C GREB1L SNORD33 LINC00574 CCDC38 TRPC4 EFNB2 MPV17L2 IGSF9B MAP4K1
COLEC10 LPP LHX1 MIR1245A SERPINB8 NT5C CLDN1 LRFN4 BCDIN3D PLRG1 SEMA6A CRYBG1 IRF9 BNC1 TMEM154 SGPL1 PDE1A C1QTNF2 UROD KCNC3 UBE2J1 ESYT3 FNBP1L ARMS2 CD34
CD8A C3 DAB1 RAB3D PLA2G4C BICDL1 GCOM1 ICE2 CHGA ZIK1 ST20-AS1 C11orf52 THRB KCNJ12 ZHX1 MAPK3 SULT1A2 LRFN3 C12orf42 CCKBR TOX MCM6 SYCE3 ZNF135 MAP3K1
ANTKMT ERICH3 CRIP2 ACOT1 SLC8A1 CDC42SE1 FGF20 NLRP14 SLC33A2 GCNT1 VTRNA1-2 EIPR1 AHR AOX1 ADGRA3 SPIN2A MIR1250 RAD21L1 MSH4 FBXO4 PRKCB TSPAN13 XK EFHC2 PRTFDC1
FRG1 C8orf33 MOXD1 GAS7 PIK3IP1 RBKS CLDND1 RTN4RL1 SALL2 EXOC6B SRP19 CCDC90B MRI1 BRD7P3 BEX3 DGKG ENTPD7 TTC22 ECEL1P2 KCNN2 SNORA18 MFF C1orf115 CDK10 KIAA1614
TUSC2 ALDOA CA12 ATP1B2 CYP24A1 ZBTB43 NEK2 MTNR1A SLC11A2 LIMCH1 HPGD PLIN5 SYT6 DGKI VSTM5 RASSF9 MIR20A LINC02880 FBL CTSH EXOSC10 MACROD2 NR1H4 SNORD15B PRSS12
FNDC7 TSPAN7 MIR4435-2 LDAF1 OSR2 NPPA TPGS1 TGFA CHST14 GLUL CORO2A CCL7 PRELP BHMT CDYL2 ST8SIA5 TOR4A FABP3 CLDN3 OSCP1 RAB3B HCST GNG3 ADH1C NDRG2
PI4KA MIR323B TUBB3 CFAP92 EGFLAM HES7 IL23A ACHE ISG20L2 CDT1 SLC20A1 MBOAT1 GNMT IL18R1 CDCP2 ZBTB8B PAXX ODAD2 NSD1 STRA6 DCHS1 RAB20 PRPH SYT3 EHBP1L1
PCNX2 PSG7 PGAP3 SGCD ATP6V0C PERP SMC1B PIGZ MTX1 ZNF529 RANBP3L GPX7 CCNA1 RRAGD TET2 RBP7 SLC30A10 ARMH1 KCNJ6 CHLSN CCDC152 MIR4466 MOSPD1 LOC643387 H2BC5
STEAP1B SLC38A10 ALOX15 MIR4784 MRPL22 SNORA81 ZNF621 LRRK1 ATP5MK NUP210L DNAH11 PHOX2A ZNF525 PRDM2 ADRA1D RAB39A LOC100507053 MEIOB SULT4A1 SPNS3 DRD2 GAREM2 SPECC1L CACNB2 ABCF3
AFAP1L1 IFIH1 PREX1 HLA-H WDR48 PICK1 OSBPL5 C12orf57 DAAM2 MCM5 MRPS6 SLC12A8 BMERB1 NALCN ADAMTS20 NCOA4 MIR4657 MATN2 KRTAP1-5 VEPH1 ZNF177 ROM1 GMDS PARP14 RHOG
PCYOX1L CRLF1 PITPNM3 SLC30A4 SNHG4 GPD1L YIPF4 TM6SF2 ZFAND1 IQCC MIR130B HDAC1 PCDHGA7 ZNF441 EEF1AKMT1 RAX ODAD3 YIPF1 CCDC180 MIR4754 SCARNA2 SSR3 CASP12 TSPOAP1 USP47
IRF6 WDR45 FGF1 TMEM231 LOC728392 GUCY1A2 PPP4R4 EGR3 UBE2E2 LOC100289650 CDHR2 PRSS3 PPM1L CDH15 RGS11 BEAN1 MTHFSD NADK NAA10 ATP8B2 S100P CLPSL2 TIGD3 SLC7A5P1 AK7
RFX6 MSN HPS4 TCFL5 MSL3 PTH2R NXPH2 TRA2B CFAP418 LINC01587 DNAAF3 MIR4647 RPL31 LINC00303 RCAN3AS ZNF814 YPEL3 EFNA5 FIBIN DNER ZNF763 GSX2 PLXNB1 LRRC71 BRD3OS
ATP6V0A1 TMOD4 ARHGAP44 SF3A2 HMGCLL1 VPS8 DIS3L MIR24-2 SERF2-C15ORF63 CALM1 MARVELD2 LINC00311 PTPN18 CADM4 NMRAL2P VWA5A ATL3 PNPLA6 CFAP119 AMDHD1 ARGLU1 PLEKHG7 SORT1 WDR41 KCNN4
PSMD11 GJC1 POLR2B SNORA52 SESN3 PLAAT3 SVOP SBK1 CXCL1 GUSBP5 RASGRF1 MRS2 NIM1K KANSL3 NLRC4 ARIH2OS DRC8 TMEM63C KCNE3 NUDT8 ETS1 DLEU7 HNRNPUL1 NGRN VASH1
ATP2A2 SLC27A2 FLT3LG TCIM TEKT1 PAIP2B CIBAR2 CDH24 C7orf25 YEATS2 CKLF RASGEF1B C8G TRIM2 SLC39A8 NRG4 ZNF514 GBX1 HHIPL2 GDPD4 PARD3B GLI4 POSTN ZNF266 FLJ13224
KIF5B ABCA17P MIR575 BUD13 TEKT2 RIBC1 KIF22 SFTPB HMCN1 TPPP CLU ZNF608 PLAAT4 SNORA38 RNLS ZDHHC23 GPD1 NUDT19 ST6GALNAC2 CCDC3 GET1 SLC25A18 APOL1 CCDC124 ST20
OGDHL PKP1 MIRLET7A1 MIR744 INPP4B SERPINE1 ZNRF3 RHOV NOVA2 PIK3CG ANO3 ZCCHC12 HS6ST3 IQGAP3 FOXL1 NPNT SIX2 SCN4B FZD5 SPPL3 MIR484 ATP11C ZNF544 LOC285692 DHX15
OSBPL1A ABRAXAS2 NFE2 EID3 MCF2L2 NIPAL3 AKR7A3 MTARC2 WDSUB1 FOXF2 DUSP15 TEKT4 IRAG1-AS1 FHIP2B ZNF28 FAM86FP BSX ZMYND12 PDIA3 NPRL2 NCKIPSD SLC22A20P NDRG3 MTMR7 CPQ
EMILIN2 MAP2 HSD52 HPCAL4 RPH3AL SNORA57 UQCRQ MIR34A SULT1C4 C11ORF48 BRCA2 TRIM14 LOC100652768 NPHP3-AS1 CIPC SLC9A2 DNAJC12 GNG8 ETFA TRIM61 KIF18A BEND3 SV2C YWHAZ NIPSNAP2
PAQR9 FBLN7 ZNF691 HSPA6 SAMD12 MIR3654 KCNG4 DDHD1 SDHC MIR3131 MIR4515 TMEM9B ZNF106 MMP8 COL7A1 SFSWAP ISOC2 FAM186A FBXO34 GTPBP8 STAR CRYGN DIRAS1 EPCAM PAFAH1B3
FKBP10 SLC25A44 SNAP29 LACC1 DMPK MAP3K8 C3orf62 GALR1 ADCK1 DTNB LOC730101 BCAT2 RIN2 RSPH1 TMEM26 ANAPC1 PTPN22 EPHA6 TIPE1 LINC00482 ZNF875 TWNK LY6K GHDC GANC
CARMIL2 ARHGEF7 C22orf23 FXR1 KIF21A MIR185 SLC16A5 ARHGAP23 PNMT MCHR2 NSMCE1 LOC729911 THRA SCAI FJX1 NUDT18 PAN2 TMEM107 KCNH1 ALPK2 BTBD1 RAET1K POLRMT TRMU ACE
PTCH1 IRS4 AMER2 SPTSSB ZNF57 CCNJ GPR20 CYB5R2 SP6 ACAN UNC5C MMAB UCP1 ZNF77 BTBD6 RETREG1 FCHSD2 RIIAD1 HEPACAM HACD4 MEOX1 STC2 KCNJ10 TSC22D4 HOXD1
CDAN1 ECI2 FRMD3 KCND2 SPDYA ATP5MF NOP2 MMP7 CEP131 RIPPLY3 IL20 IFT70B DACT3 PEX11B NUDT1 C1S SNORD70 MARVELD3 ATP6AP1 CIMAP1C FHIP1A ROPN1L INPP5E SCGN C10orf88
WASH2P LRP1B IRAK3 PRKCD F11R INSM1 YTHDF2 BRD9 PNP NUDC MCM7 CEP295 ZBED4 BAALC-AS2 COPS9 ENGASE RNF4 RIT1 ALX4 ARPIN-AP3S2 OLFML2B FBF1 HLA-E CFAP157 MCMDC2
TMEM200C ABCG1 FAAP24 P2RX1 NOL3 LRRC75A CPA4 MRM2 CD300LG QNG1 LOC339593 LOC653653 MIR4426 POLR2M FARP2 PFKL AEN PPM1N CXCL8 FRK BAIAP2L1 PYROXD1 ADAMTS7 FAM89A RPLP1
GPR158 PALM2AKAP2 PEX39 SMARCAL1 LOXL4 PAX9 KLHL33 CHST8 AQP5 FFAR4 SNORA13 HK2 SPNS2 VWA3B STAB1 KDM6B BCL6B RABGEF1 PURA MCC HSPB2 SLC38A4 GLRA4 ZNF365 ANKRD9
NBEA ASIP FAM219A HOXD13 IKBKB CBX7 MYO5C CELA1 CST2 AK8 B4GALT2 ZFYVE28 SLC29A3 ABHD13 PRSS30P AKR1E2 ADGRV1 LOC100268168 NLRP1 DRC5 ENO4 EMX2OS CHEK1 LOC90834 SLC2A4
CATSPERE SNORA10 TIMMDC1 TTLL6 MYO1D SNORD47 RANBP2 TRNAU1AP PLAC1 CMTM4 TSSC4 CCDC83 CDO1 KCNMB4 TNFSF12 MIR4488 NIPSNAP3B TMEM39A C11orf91 BBS2 CPA6 SLC25A35 DST CCL11 FSD1L
NRBP2 SH3YL1 MARK2P9 ERICH6 CHRNA5 MRPS15 ZC3H12D ALKBH6 OXLD1 MYCL RTF1 GNAS SCARNA3 CELSR3 DISP3 TBC1D9 LOC286189 GPR39 PCK2 QPCT PLPPR5 ZPBP2 PSG8 OPTN KCNQ4
PPP2R5B GSTM5 KIAA0930 FLT3 PDE12 TARBP1 PAFAH2 LCE2A MAPK8IP2 SNORA16A URGCP TMEM168 FAM81A SLAIN1 LHCGR PXDNL MIR4785 PRKAR1B EMX1 RIN3 SRA1 CCDC62 APOBEC3H LDHC CACNA2D1
